DNA-templated DNA replication
Arabidopsis thaliana, Gene Ontology annotations

A DNA replication process that uses parental DNA as a template for the DNA-dependent DNA polymerases that synthesize the new strands.

Identifier: GO:0006261
Synonyms: DNA-dependent DNA replication
Parent terms: is a DNA replication
Child terms with annotated genes: mitochondrial DNA replication (2); DNA replication, synthesis of primer (2); DNA replication initiation (23); DNA strand elongation involved in DNA replication (18); plastid DNA replication (2); cell cycle DNA replication (33); DNA-templated DNA replication maintenance of fidelity (16)
Aspect: biological process
Evidence codes: IBA biological aspect of ancestor; IEA electronic annotation; TAS traceable author statement

Genes annotated directly (2):
- DPB2 (DNA polymerase epsilon subunit B2): involved in, IEA; IBA
- ABAP1 (ARMADILLO BTB protein 1): acts upstream of or within, TAS PMID:18818695

Genes annotated directly: involved in, IBA (14):
AT5G63960, AT4G24790, EMB1968, AT3G42660, STI, ETG1, AT5G45720, AT1G24290, AT1G14460, RID3, EMB2775, RFC3, RFC2, AT4G18820

Genes annotated directly: involved in, IEA (6):
AT4G32700, EMB2813, POLA3, POLGAMMA1, POLGAMMA2, SLD5

Further genes annotated to more specific terms (69):
- AT1G07270 (Cell division control, Cdc6)
- AT1G34380 (5'-3' exonuclease family protein)
- AT1G49250 (ATP-dependent DNA ligase)
- AT1G78790 (centromere protein X)
- AT1G79150 (binding protein)
- AT1G79950 (RAD3-like DNA-binding helicase protein)
- AT2G25100 (Polynucleotidyl transferase, ribonuclease H-like superfamily protein)
- AT3G02820 (zinc knuckle (CCHC-type) family protein)
- AT3G52050 (5'-3' exonuclease family protein)
- AT3G54750 (downstream neighbor of Son)
- AT5G07810 (SNF2 domain-containing protein / helicase domain-containing protein / HNH endonuclease domain-containing protein)
- AT5G50930 (Histone superfamily protein)
- ATE2F2 (winged-helix DNA-binding transcription factor family protein)
- ATIM (timeless family protein)
- BIN4 (double-stranded DNA binding protein)
- CDC2 (cell division control 2)
- CDC45 (cell division cycle 45)
- CDC6 (cell division control 6)
- CDKB1;1 (cyclin-dependent kinase B1;1)
- CDT1A (CDT1-like protein A)
- CDT1B (CDT1-like protein B)
- CHR18 (chromatin remodeling factor18)
- CKS1 (cyclin-dependent kinase-subunit 1)
- CYCA2;1 (cyclin a2;1)
- CYCA2;3 (CYCLIN A2;3)
- CYCD5;1 (cyclin d5;1)
- DEL1 (DP-E2F-like 1)
- DPB (Transcription factor DP)
- emb2411 (DNA replication helicase)
- EME1A (essential meiotic endonuclease 1A)
- EME1B (essential meiotic endonuclease 1B)
- FZR2 (FIZZY-related 2)
- ICU2 (DNA-directed DNA polymerase)
- ILP1
- KAK (HECT ubiquitin protein ligase family protein KAK)
- KRP2 (KIP-related protein 2)
- LIG1 (DNA ligase 1)
- LIG6 (DNA LIGASE 6)
- MCM10 (minichromosome maintenance 10)
- MCM2 (minichromosome maintenance (MCM2/3/5) family protein)
- MCM3 (Minichromosome maintenance (MCM2/3/5) family protein)
- MCM4 (Minichromosome maintenance (MCM2/3/5) family protein)
- MCM5 (Minichromosome maintenance (MCM2/3/5) family protein)
- MCM6 (minichromosome maintenance (MCM2/3/5) family protein)
- NF-YB11 (nuclear factor Y, subunit B11)
- ORC1A (origin recognition complex 1)
- ORC1B (origin of replication complex 1B)
- ORC2 (origin recognition complex second largest subunit 2)
- ORC3 (origin recognition complex subunit 3)
- ORC4 (origin recognition complex subunit 4)
- ORC5 (origin recognition complex protein 5)
- ORC6 (origin recognition complex protein 6)
- PCNA1 (proliferating cellular nuclear antigen 1)
- PCNA2 (proliferating cell nuclear antigen 2)
- POLA2 (DNA polymerase alpha 2)
- POLD2 (DNA polymerase delta small subunit)
- POLD3 (DNA-directed DNA polymerase)
- PRL (Minichromosome maintenance (MCM2/3/5) family protein)
- PSF1 (partner of SLD five 1)
- RAD51 (RAS associated with diabetes protein 51)
- RHL1 (root hair initiation protein root hairless 1 (RHL1))
- RHL2 (Spo11/DNA topoisomerase VI, subunit A protein)
- SIM (cyclin-dependent protein kinase inhibitor)
- TCP15 (TCP family transcription factor)
- TIL1 (DNA polymerase epsilon catalytic subunit)
- TIL2 (DNA polymerase epsilon catalytic subunit)
- TOP6B (topoisomerase 6 subunit B)
- TSK (tetratricopeptide repeat (TPR)-containing protein)
- UVI4 (uv-b-insensitive 4)
